# Fraser syndrome 1

Organism: Homo sapiens
Source: Alliance of Genome Resources disease annotations
Evidence codes: IAGP association of genotype and phenotype

A Fraser syndrome that has material basis in homozygous or compound heterozygous mutation in the FRAS1 gene on chromosome 4q21.21.

Associated genes (1):
- FRAS1 (Fraser extracellular matrix complex subunit 1): implicated, IAGP PMID:12766769; IAGP

Identifier: DOID:0111405
Synonyms: CRYPTOPHTHALMOS SYNDROME; FRAS1-RELATED DISORDERS; FRASRS1
Parent terms: is a Fraser syndrome
